Disease: Polycystic Kidney, Autosomal Dominant
Species: Homo sapiens
Database: DisGeNET, curated associations
UMLS: C0085413
Class: Disease or Syndrome

Associated genes (9):
- PKD2 (polycystin 2, transient receptor potential cation channel): score 1.00; CLINGEN, CTD, GENOMICS_ENGLAND; 20 papers
- PKD1 (polycystin 1, transient receptor potential channel interacting): score 0.90; CLINGEN, CTD; 16 papers
- GANAB (glucosidase II alpha subunit): score 0.64; CTD, ORPHANET; 1 papers
- PPARG (peroxisome proliferator activated receptor gamma): score 0.33; CTD; 1 papers
- BRD4 (bromodomain containing 4): score 0.31; CTD; 1 papers
- BICC1 (BicC family RNA binding protein 1): score 0.31; ORPHANET; 1 papers
- ANKS6 (ankyrin repeat and sterile alpha motif domain containing 6): score 0.31; CTD; 1 papers
- MYC (MYC proto-oncogene, bHLH transcription factor): score 0.30; CTD; 1 papers
- ALG9 (ALG9 alpha-1,2-mannosyltransferase): score 0.30; GENOMICS_ENGLAND; 1 papers
